zeta DNA polymerase complex
Gallus gallus, Gene Ontology annotations

A heterodimeric DNA polymerase complex that catalyzes error-prone DNA synthesis in contexts such as translesion synthesis and double-stranded break repair. First characterized in Saccharomyces, in which the subunits are Rev3p and Rev7p; a third protein, Rev1p, is often associated with the polymerase dimer.

Identifier: GO:0016035
Parent terms: is a DNA polymerase complex
Aspect: cellular component
Evidence codes: IBA biological aspect of ancestor; IEA electronic annotation; ISS sequence or structural similarity

Genes annotated directly (2):
- MAD2L2 (mitotic arrest deficient 2 like 2): part of, ISS; IBA
- REV3L (REV3 like, DNA directed polymerase zeta catalytic subunit): part of, IEA; IBA
